Gene list: Zinc finger, Btk motif
Species: Homo sapiens
Database: Harmonizome dataset InterPro Predicted Protein Domain Annotations
Link: https://www.ebi.ac.uk/interpro/entry/IPR001562
Set type: protein domain
Association: protein-protein domain associations by sequence similarity to domain signatures
Measurement: association by computational motif search

Genes (9):
RASA4B, RASA2, ITK, BMX, RASA3, RASA4, TEC, RASAL1, BTK
